Pasteurella multocida infection
Homo sapiens, Enrichr library Rare Diseases AutoRIF Gene Lists

Set type: genes associated with a disease
Resource: https://amp.pharm.mssm.edu/geneshot/

Genes (96):
- GPX1 (glutathione peroxidase 1)
- PTK2 (protein tyrosine kinase 2)
- AMT (aminomethyltransferase)
- EDA (ectodysplasin A)
- HEBP1 (heme binding protein 1)
- TLR9 (toll like receptor 9)
- TRAF6 (TNF receptor associated factor 6)
- SELL (selectin L)
- TPR (translocated promoter region, nuclear basket protein)
- LBP (lipopolysaccharide binding protein)
- CAST (calpastatin)
- PDCD4 (programmed cell death 4)
- ARF6 (ARF GTPase 6)
- TTPA (alpha tocopherol transfer protein)
- TLR2 (toll like receptor 2)
- SACS (sacsin molecular chaperone)
- CARS1 (cysteinyl-tRNA synthetase 1)
- HMGB1 (high mobility group box 1)
- CSK (C-terminal Src kinase)
- PKD2 (polycystin 2, transient receptor potential cation channel)
- CNP (2',3'-cyclic nucleotide 3' phosphodiesterase)
- GAL (galanin and GMAP prepropeptide)
- CD4 (CD4 molecule)
- CASP3 (caspase 3)
- STS (steroid sulfatase)
- TLR7 (toll like receptor 7)
- PI3 (peptidase inhibitor 3)
- APOE (apolipoprotein E)
- MT4 (metallothionein 4)
- STAT1 (signal transducer and activator of transcription 1)
- APP (amyloid beta precursor protein)
- TIMP1 (TIMP metallopeptidase inhibitor 1)
- PAM (peptidylglycine alpha-amidating monooxygenase)
- DPT (dermatopontin)
- MMP9 (matrix metallopeptidase 9)
- HEXA (hexosaminidase subunit alpha)
- ANG (angiogenin)
- IFNG (interferon gamma)
- CA2 (carbonic anhydrase 2)
- CCR6 (C-C motif chemokine receptor 6)
- PTGS2 (prostaglandin-endoperoxide synthase 2)
- REN (renin)
- RIPK3 (receptor interacting serine/threonine kinase 3)
- BOLL (boule RNA binding protein)
- SRI (sorcin)
- NEB (nebulin)
- NPS (neuropeptide S)
- KIT (KIT proto-oncogene, receptor tyrosine kinase)
- CCS (copper chaperone for superoxide dismutase)
- MICG (MHC class I polypeptide-related sequence G (pseudogene))
- LAT (linker for activation of T cells)
- MSC (musculin)
- GALE (UDP-galactose-4-epimerase)
- MLKL (mixed lineage kinase domain like pseudokinase)
- MYD88 (MYD88 innate immune signal transduction adaptor)
- HSF1 (heat shock transcription factor 1)
- CD14 (CD14 molecule)
- MTOR (mechanistic target of rapamycin kinase)
- KY (kyphoscoliosis peptidase)
- MPO (myeloperoxidase)
- OMP (olfactory marker protein)
- AFP (alpha fetoprotein)
- BAD (BCL2 associated agonist of cell death)
- CD8B (CD8 subunit beta)
- RAN (RAN, member RAS oncogene family)
- STAT3 (signal transducer and activator of transcription 3)
- TANK (TRAF family member associated NFKB activator)
- RHO (rhodopsin)
- APC (APC regulator of Wnt signaling pathway)
- MAF (MAF bZIP transcription factor)
- RB1 (RB transcriptional corepressor 1)
- APOB (apolipoprotein B)
- CD80 (CD80 molecule)
- MOK (MOK protein kinase)
- CD86 (CD86 molecule)
- TNF (tumor necrosis factor)
- NFE2L2 (NFE2 like bZIP transcription factor 2)
- HAS2 (hyaluronan synthase 2)
- HP (haptoglobin)
- NTM (neurotrimin)
- GLA (galactosidase alpha)
- DSP (desmoplakin)
- NMS (neuromedin S)
- GARS1 (glycyl-tRNA synthetase 1)
- CRP (C-reactive protein)
- BCR (BCR activator of RhoGEF and GTPase)
- HEYL (hes related family bHLH transcription factor with YRPW motif like)
- RHOA (ras homolog family member A)
- TLR4 (toll like receptor 4)
- IL17C (interleukin 17C)
- RGS2 (regulator of G protein signaling 2)
- RGS16 (regulator of G protein signaling 16)
- RIPK1 (receptor interacting serine/threonine kinase 1)
- TLR3 (toll like receptor 3)
- MAL (mal, T cell differentiation protein (MAL blood group))
- CFP (complement factor properdin)
